Organism: Mus musculus
Source: miEAA, GO Annotations indirect mature

microRNAs (72):
mmu-miR-3064-5p, mmu-miR-669f-3p, mmu-miR-9-5p, mmu-miR-93-5p, mmu-miR-5108, mmu-miR-30b-5p, mmu-miR-3572-3p, mmu-miR-3470a, mmu-miR-350-3p, mmu-miR-3970, mmu-miR-501-3p, mmu-miR-377-3p, mmu-miR-29a-3p, mmu-miR-106a-5p, mmu-miR-5121, mmu-miR-34b-5p, mmu-miR-1896, mmu-miR-467c-5p, mmu-miR-3085-3p, mmu-miR-5127, mmu-miR-467d-5p, mmu-miR-30c-5p, mmu-miR-129-2-3p, mmu-miR-376b-3p, mmu-miR-466f-3p,
mmu-miR-1981-5p, mmu-miR-155-5p, mmu-miR-362-3p, mmu-miR-1306-3p, mmu-miR-1894-5p, mmu-miR-466o-3p, mmu-miR-3112-5p, mmu-miR-677-5p, mmu-miR-672-5p, mmu-miR-301b-3p, mmu-miR-20a-5p, mmu-miR-181a-5p, mmu-miR-106b-5p, mmu-miR-17-5p, mmu-miR-329-3p, mmu-miR-1930-5p, mmu-miR-1971, mmu-miR-30a-5p, mmu-miR-290a-3p, mmu-miR-190a-5p, mmu-miR-3108-5p, mmu-miR-466m-3p, mmu-miR-664-3p, mmu-miR-686, mmu-miR-466l-3p,
mmu-miR-500-3p, mmu-miR-149-5p, mmu-miR-758-3p, mmu-miR-15a-5p, mmu-miR-1927, mmu-miR-150-5p, mmu-miR-19b-3p, mmu-let-7b-5p, mmu-miR-24-3p, mmu-miR-340-5p, mmu-miR-543-3p, mmu-miR-3967, mmu-miR-30e-5p, mmu-miR-384-5p, mmu-miR-467f, mmu-miR-466i-3p, mmu-miR-674-5p, mmu-miR-20b-5p, mmu-miR-434-3p, mmu-miR-30d-5p, mmu-miR-3473d, mmu-miR-129-1-3p

microRNA set: Sin3 complex (GO:0016580)
